# Chaperones and co-chaperones (CHPN)

Organism: Drosophila melanogaster
Source: FlyBase gene groups

Canopy co-chaperones (CNPY) (2):
CNPYb sel

Prefoldin complex (PFDN) (6):
mgr Pfdn1 Pfdn2 Pfdn4 Pfdn5 Pfdn6

Heat shock proteins (HSP) (86):
CG3061, CG30156, Hsc70-4, Hsp67Ba, Hsp70Bc, CG13133, CG5504, Hsc70-1, Hsp60B, CG32640, Hsc20, Sec63, CG6693, Gp93, CCT8, Hsp22, Hsp26, Droj2, Hsp60C, Tpr2, ClpX, CG43322, Grp170, CG32641, CG14650,
CG2790, CG7556, CG7387, CG10565, CG7133, CG7409, CG11267, Hsp70Bbb, Trap1, Hsp83, CCT6, l(3)80Fg, CCT5, CG10375, Hsp23, DnaJ-1, CG7872, DnaJ-H, CG8476, CG7130, Dph4, Hsp60A, Hsp70Ab, wus, aux,
Csp, Hsp70Bb, CG4461, shv, P58IPK, l(2)efl, CG8531, mrj, CCT2, CG12020, DnaJ-60, Hsp70Aa, CG7394, Rme-8, jdp, CG2887, Hsp60D, Hsp70Ba, CG14207, CG32727, Hsc70-2, Hsp68, Hsc70-5, CG17187, Hsp67Bc,
CCT1, CG7182, Hsc70-3, CG5001, Hsp110, CCT4, CCT7, CG11035, Hsp27, CCT3, CG9920

Identifier: FBgg0001643
Child terms with annotated genes: Canopy co-chaperones (CNPY) (2); Prefoldin complex (PFDN) (6); Heat shock proteins (HSP) (86)
